Phenotype: Glomerular basement membrane lamellation
Species: Homo sapiens
Database: Human Phenotype Ontology gene annotations
Description: Presence of abnormal additional layers of the basement membrane of the glomerulus.
Identifier: HP:0030034
Synonyms: Lamellated/basket-woven thickened glomerular basement membranes; Lamellation of the glomerular basement membrane
Parent terms: is a Abnormal glomerular basement membrane morphology

Genes with this phenotype in their diseases (3):
- COL4A3 (collagen type IV alpha 3 chain): Autosomal recessive Alport syndrome (ORPHA:88919, very frequent); autosomal dominant Alport syndrome (OMIM:104200); X-linked Alport syndrome (OMIM:301050)
- COL4A4 (collagen type IV alpha 4 chain): autosomal recessive Alport syndrome (OMIM:203780); Autosomal recessive Alport syndrome (ORPHA:88919, very frequent); X-linked Alport syndrome (OMIM:301050)
- COL4A5 (collagen type IV alpha 5 chain): X-linked Alport syndrome (ORPHA:88917, frequent); X-linked Alport syndrome (OMIM:301050)
